mossy
Homo sapiens, Harmonizome dataset GeneRIF Biological Term Annotations

Set type: biological term
Association: gene-biological term associations from literature-supported statements describing functions of genes
Measurement: association by literature curation

Genes (8):
GAD1, GRIA2, SV2C, CALB2, ELAVL4, GRIA3, GRIA1, GRIK1
